Organism: Schizosaccharomyces pombe
Source: Gene Ontology annotations
Aspect: molecular function
Evidence codes: IEA electronic annotation

Genes annotated directly (2):
- cao2 (Cu(2+) amine oxidase-like protein Cao2): enables, IEA
- cao1 (Cu(2+) amine oxidase Cao1): enables, IEA

Further genes annotated to more specific terms (2):
dao1, pdx3

GO term: oxidoreductase activity, acting on the CH-NH2 group of donors, oxygen as acceptor
Catalysis of an oxidation-reduction (redox) reaction in which a CH-NH2 group acts as a hydrogen or electron donor and reduces an oxygen molecule.
Identifier: GO:0016641
Parent terms: is a oxidoreductase activity, acting on the CH-NH2 group of donors
Child terms with annotated genes: pyridoxamine phosphate oxidase activity (1); monoamine oxidase activity (3)
